# neuromuscular process

Organism: Danio rerio
Source: ZFIN single-gene phenotypes, by affected structure or process
Aspect: biological process
Further genes annotated only to more specific terms: 388

Any process pertaining to the functions of the nervous and muscular systems of an organism.

Genes whose perturbation gives this phenotype (1):
- snap29 (synaptosome associated protein 29): (decreased efficacy) snap29<sa13359/sa13359> ZDB-PUB-190206-10

Identifier: GO:0050905
Synonyms: neuromotor process; neuromuscular physiological process
Parent terms: is a nervous system process
Child terms with annotated genes: startle response (158); musculoskeletal movement (233); neuromuscular process controlling posture (3); neuromuscular process controlling balance (44)
